# L-leucine import across plasma membrane

Organism: Danio rerio
Source: Gene Ontology annotations
Aspect: biological process
Evidence codes: IBA biological aspect of ancestor

The directed movement of L-leucine from outside of a cell, across the plasma membrane and into the cytosol.

Genes annotated directly (2):
- si:dkey-202g17.3 (si:dkey-202g17.3): involved in, IBA
- slc3a2a (solute carrier family 3 member 2a): involved in, IBA

Identifier: GO:1903801
Synonyms: L-leucine import into cell; leucine uptake
Parent terms: is a L-leucine transport; is a amino acid import across plasma membrane; is a L-alpha-amino acid transmembrane transport
